Constriction of peripheral visual field
Homo sapiens, Human Phenotype Ontology gene annotations

An absolute or relative decrease in retinal sensitivity extending from edge (periphery) of the visual field in a concentric pattern. The visual field is the area that is perceived simultaneously by a fixating eye.

Identifier: HP:0001133
Synonyms: Concentric narrowing of visual field; Constricted visual field; Constricted visual fields; Limited peripheral vision; Reduced peripheral vision; Visual field constriction
Parent terms: is a Visual field defect
Child terms with annotated genes: Peripheral visual field loss (127)

Genes with this phenotype in their diseases (97):
- OFD1 (OFD1 centriole and centriolar satellite protein): retinitis pigmentosa 23 (OMIM:300424, 1/1)
- GNAT1 (G protein subunit alpha transducin 1): congenital stationary night blindness 1G (OMIM:616389, 1/1)
- RDH11 (retinol dehydrogenase 11): Retinitis pigmentosa-juvenile cataract-short stature-intellectual disability syndrome (ORPHA:436245, frequent)
- FDXR (ferredoxin reductase): multiple mitochondrial dysfunctions syndrome 9B (OMIM:620887, 1/1)
- KIZ (kizuna centrosomal protein): retinitis pigmentosa 69 (OMIM:615780, 2/3)
- PEX5 (peroxisomal biogenesis factor 5): Infantile Refsum disease (ORPHA:772, very frequent)
- AIRE (autoimmune regulator): autoimmune polyendocrine syndrome type 1 (OMIM:240300, 3/3)
- RBP3 (retinol binding protein 3): retinitis pigmentosa 66 (OMIM:615233, 2/2); retinitis pigmentosa (OMIM:268000)
- DNM1L (dynamin 1L): optic atrophy 5 (OMIM:610708, 3/4)
- FAM161A (FAM161 centrosomal protein A): retinitis pigmentosa 28 (OMIM:606068)
- CRX (cone-rod homeobox): retinitis pigmentosa (OMIM:268000); cone-rod dystrophy 2 (OMIM:120970, 7/7)
- POMGNT1 (protein O-linked mannose N-acetylglucosaminyltransferase 1 (beta 1,2-)): retinitis pigmentosa 76 (OMIM:617123, 4/4)
- SPATA7 (spermatogenesis associated 7): Leber congenital amaurosis 3 (OMIM:604232)
- WHRN (whirlin): Usher syndrome type 2 (ORPHA:231178, frequent)
- MERTK (MER proto-oncogene, tyrosine kinase): retinitis pigmentosa 38 (OMIM:613862, 2/2)
- AMACR (alpha-methylacyl-CoA racemase): alpha-methylacyl-CoA racemase deficiency (OMIM:614307, 1/1)
- PEX7 (peroxisomal biogenesis factor 7): peroxisome biogenesis disorder 9B (OMIM:614879, 1/1)
- NRL (neural retina leucine zipper): enhanced S-cone syndrome 2 (OMIM:621371, 5/5); retinitis pigmentosa 27 (OMIM:613750, 2/5)
- PEX11B (peroxisomal biogenesis factor 11 beta): Infantile Refsum disease (ORPHA:772, very frequent)
- HKDC1 (hexokinase domain containing 1): retinitis pigmentosa 92 (OMIM:619614, 1/1)
- RPGRIP1 (RPGR interacting protein 1): Leber congenital amaurosis 6 (OMIM:613826, 6/6); cone-rod dystrophy 13 (OMIM:608194, 5/5)
- ARL6 (ARF like GTPase 6): retinitis pigmentosa (OMIM:268000)
- CFAP20 (cilia and flagella associated protein 20): retinitis pigmentosa 107 (OMIM:621587, 6/6)
- PEX16 (peroxisomal biogenesis factor 16): Infantile Refsum disease (ORPHA:772, very frequent)
- PRPF31 (pre-mRNA processing factor 31): retinitis pigmentosa 11 (OMIM:600138)
- PEX6 (peroxisomal biogenesis factor 6): Infantile Refsum disease (ORPHA:772, very frequent)
- PEX13 (peroxisomal biogenesis factor 13): Infantile Refsum disease (ORPHA:772, very frequent)
- PDE6G (phosphodiesterase 6G): retinitis pigmentosa (OMIM:268000); retinitis pigmentosa 57 (OMIM:613582, 4/4)
- PEX12 (peroxisomal biogenesis factor 12): Infantile Refsum disease (ORPHA:772, very frequent)
- ARL3 (ARF like GTPase 3): retinitis pigmentosa 83 (OMIM:618173, 4/5)
- MT-ATP6 (mitochondrially encoded ATP synthase 6): NARP syndrome (ORPHA:644, frequent)
- TULP1 (TUB like protein 1): retinitis pigmentosa 14 (OMIM:600132); Leber congenital amaurosis 15 (OMIM:613843, 7/7)
- LZTR1 (leucine zipper like post translational regulator 1): Noonan syndrome 2 (OMIM:605275, 1/7)
- KIF3B (kinesin family member 3B): retinitis pigmentosa 89 (OMIM:618955)
- PEX3 (peroxisomal biogenesis factor 3): Infantile Refsum disease (ORPHA:772, very frequent)
- RAX2 (retina and anterior neural fold homeobox 2): retinitis pigmentosa 95 (OMIM:620102, 5/5)
- PDZD7 (PDZ domain containing 7): Usher syndrome type 2 (ORPHA:231178, frequent)
- PEX26 (peroxisomal biogenesis factor 26): Infantile Refsum disease (ORPHA:772, very frequent)
- CFAP418 (cilia and flagella associated protein 418): retinitis pigmentosa (OMIM:268000); bardet-biedl syndrome 21 (OMIM:617406)
- IDH3G (isocitrate dehydrogenase (NAD(+)) 3 non-catalytic subunit gamma): retinitis pigmentosa 99 (OMIM:301148, 4/5)
- REEP6 (receptor accessory protein 6): retinitis pigmentosa 77 (OMIM:617304, 3/5)
- MIEF1 (mitochondrial elongation factor 1): optic atrophy 14 (OMIM:620550, 2/2)
- ROM1 (retinal outer segment membrane protein 1): retinitis pigmentosa 7 (OMIM:608133); retinitis pigmentosa (OMIM:268000)
- IFT172 (intraflagellar transport 172): Bardet-Biedl syndrome 20 (OMIM:619471, 1/1)
- CDHR1 (cadherin related family member 1): cone-rod dystrophy 15 (OMIM:613660)
- SH3BP2 (SH3 domain binding protein 2): cherubism (OMIM:118400)
- IDH3A (isocitrate dehydrogenase (NAD(+)) 3 catalytic subunit alpha): retinitis pigmentosa 90 (OMIM:619007, 3/4)
- PEX1 (peroxisomal biogenesis factor 1): Infantile Refsum disease (ORPHA:772, very frequent)
- RP9 (RP9 pre-mRNA splicing factor): retinitis pigmentosa 9 (OMIM:180104)
- NR2E3 (nuclear receptor subfamily 2 group E member 3): retinitis pigmentosa 37 (OMIM:611131, 11/14)
- USH2A (usherin): Usher syndrome type 2 (ORPHA:231178, frequent)
- ALMS1 (ALMS1 centrosome and basal body associated protein): Alstrom syndrome (OMIM:203800)
- RP1 (RP1 axonemal microtubule associated): retinitis pigmentosa 1 (OMIM:180100, 10/10)
- CYP4V2 (cytochrome P450 family 4 subfamily V member 2): Bietti crystalline dystrophy (ORPHA:41751, frequent); Bietti crystalline corneoretinal dystrophy (OMIM:210370)
- IMPDH1 (inosine monophosphate dehydrogenase 1): retinitis pigmentosa 10 (OMIM:180105, 1/1)
- PEX2 (peroxisomal biogenesis factor 2): Infantile Refsum disease (ORPHA:772, very frequent)
- CLRN1 (clarin 1): retinitis pigmentosa (OMIM:268000)
- TMEM126A (transmembrane protein 126A): autosomal recessive optic atrophy, OPA7 type (OMIM:612989)
- FSD1L (fibronectin type III and SPRY domain containing 1 like): Retinitis pigmentosa 109 (OMIM:621656, 5/5)
- OPA1 (OPA1 mitochondrial dynamin like GTPase): Autosomal dominant optic atrophy plus syndrome (ORPHA:1215, occasional)
- OAT (ornithine aminotransferase): Gyrate atrophy of choroid and retina (ORPHA:414, frequent)
- TIMM8A (translocase of inner mitochondrial membrane 8A): deafness dystonia syndrome (OMIM:304700)
- CHM (CHM Rab escort protein): choroideremia (OMIM:303100, 3/3); Choroideremia (ORPHA:180, frequent)
- PRPF8 (pre-mRNA processing factor 8): retinitis pigmentosa 13 (OMIM:600059)
- AIPL1 (AIP like 1 HSP90 co-chaperone): retinitis pigmentosa (OMIM:268000)
- POC1B (POC1 centriolar protein B): cone-rod dystrophy 20 (OMIM:615973, 4/4)
- CACNA2D4 (calcium voltage-gated channel auxiliary subunit alpha2delta 4): retinal cone dystrophy 4 (OMIM:610478)
- DHDDS (dehydrodolichyl diphosphate synthase subunit): retinitis pigmentosa 59 (OMIM:613861, 3/3)
- ARSG (arylsulfatase G): Usher syndrome, type 4 (OMIM:618144, 1/1)
- BBS2 (Bardet-Biedl syndrome 2): retinitis pigmentosa 74 (OMIM:616562)
- MYO7A (myosin VIIA): Usher syndrome type 2 (ORPHA:231178, frequent)
- CC2D2A (coiled-coil and C2 domain containing 2A): retinitis pigmentosa 93 (OMIM:619845, 3/3)
- PRPF4 (pre-mRNA splicing tri-snRNP complex factor PRPF4): retinitis pigmentosa 70 (OMIM:615922, 4/5)
- PEX19 (peroxisomal biogenesis factor 19): Infantile Refsum disease (ORPHA:772, very frequent)
- HGSNAT (heparan-alpha-glucosaminide N-acetyltransferase): retinitis pigmentosa 73 (OMIM:616544)
- RPGR (retinitis pigmentosa GTPase regulator): retinitis pigmentosa 3 (OMIM:300029, 4/5)
- UBAP1L (ubiquitin associated protein 1 like): Zeitz-Han retinal dystrophy (OMIM:621558, 7/8)
- PEX10 (peroxisomal biogenesis factor 10): Infantile Refsum disease (ORPHA:772, very frequent)
- LRAT (lecithin retinol acyltransferase): retinitis pigmentosa (OMIM:268000)
- CERKL (CERK like autophagy regulator): retinitis pigmentosa 26 (OMIM:608380)
- PRPF6 (pre-mRNA processing factor 6): retinitis pigmentosa 60 (OMIM:613983, 2/2)
- ADGRV1 (adhesion G protein-coupled receptor V1): Usher syndrome type 2 (ORPHA:231178, frequent)
- ELOVL1 (ELOVL fatty acid elongase 1): ichthyotic keratoderma, spasticity, hypomyelination, and dysmorphic facial features (OMIM:618527, 1/2)
- HK1 (hexokinase 1): retinitis pigmentosa 79 (OMIM:617460)
- PEX14 (peroxisomal biogenesis factor 14): Infantile Refsum disease (ORPHA:772, very frequent)
- CNGA1 (cyclic nucleotide gated channel subunit alpha 1): retinitis pigmentosa (OMIM:268000)
- ZNF408 (zinc finger protein 408): retinitis pigmentosa 72 (OMIM:616469, 3/3)
- ABCA4 (ATP binding cassette subfamily A member 4): retinitis pigmentosa 19 (OMIM:601718)
- SOST (sclerostin): sclerosteosis 1 (OMIM:269500)
- RP2 (RP2 activator of ARL3 GTPase): retinitis pigmentosa 2 (OMIM:312600)
- PRPH2 (peripherin 2): retinitis pigmentosa 7 (OMIM:608133)
- YARS1 (tyrosyl-tRNA synthetase 1): neurologic, endocrine, and pancreatic disease, multisystem, infantile-onset 2 (OMIM:619418, 1/1)
- TBC1D32 (TBC1 domain family member 32): retinitis pigmentosa 100 (OMIM:621280, 5/5)
- IDH3B (isocitrate dehydrogenase (NAD(+)) 3 non-catalytic subunit beta): retinitis pigmentosa 46 (OMIM:612572, 2/2)
- EYS (EGF-like photoreceptor maintenance factor): retinitis pigmentosa 25 (OMIM:602772)
- SAG (S-antigen visual arrestin): retinitis pigmentosa 96 (OMIM:620228, 14/16)
- RGR (retinal G protein coupled receptor): retinitis pigmentosa 44 (OMIM:613769)

Further genes annotated to more specific terms (72):
AGBL5, AHI1, AHR, ARHGEF18, ARL2BP, BBS1, BEST1, CA4, CABP4, CCDC28B, CDH23, CNGB1, COQ8B, CRB1, CWC27, CYP1B1, DHX38, DLAT, EFEMP1, ESPN, FSCN2, GUCA1B, GUCY2D, IFT140, IFT43,
IFT88, IMPG1, IMPG2, KCNJ13, KIAA1549, KLHL7, LCA5, MAK, MYOC, NEK2, OTX2, PCARE, PCDH15, PDE6A, PDE6B, POU3F4, PRCD, PROM1, PRPF3, RDH12, RDH5, RHO, RLBP1, RNU4-2, RNU4ATAC,
RNU6-1, RNU6-2, RNU6-8, RNU6-9, RP1L1, RPE65, RRM2B, SAXO6, SCAPER, SDHA, SEMA4A, SH3TC2, SLC6A6, SLC7A14, SNRNP200, TMEM216, TOPORS, TTC8, TUB, USH1C, USH1G, ZNF513
